microRNA set: mitochondrial ATP synthesis coupled electron transport (GO:0042775)
Species: Mus musculus
Database: miEAA, GO Annotations indirect mature

microRNAs (5):
- mmu-miR-122-5p
- mmu-miR-21a-3p
- mmu-miR-541-5p
- mmu-miR-7a-1-3p
- mmu-miR-7a-2-3p
